Organism: Homo sapiens
Source: ChEA3 tissue library, fibroblast
Content: genes co-expressed with the factor in samples of this tissue

Co-expressed genes (300):
CSNK1A1, TBL1XR1, BICC1, TOR1AIP2, DPYSL2, PPP1CB, MOB1A, FNIP1, CAPZA1, CHP1, SEC22B, TRA2A, DNAJC3, LSM12, STRN3, RAP2B, TSPYL1, TMEM33, PTEN, CACUL1, EIF2S3, SRSF6, SAR1B, SAR1A, MIER1,
RP11-111F16.2, SFTPB, THUMPD1, C6orf62, RP11-362F19.2, RBMS3, EEF1A1P25, RP11-9D8.1, DOCK5, ERO1A, RP11-611O2.3, TOB1, RUNX1T1, LYL1, AEBP2, LIN7C, EEF1A1P36, ZNF451, PSG10P, PIP4K2A, GGT6, UBE4A, ARF6, CTTN, RPL7P50,
FAM114A1, RAP2C, SMU1, ANXA2P1, CFAP97D1, RPL3P5, CIROZ, ARID5B, TXLNA, PAFAH1B2, SLC39A9, TLK1, EEF1A1P8, MARCKS, DGKB, SERPINA10, EEF1A1P2, RP5-988G15.1, ZC3H11B, PTPN7, MDS2, RWDD2B, VWA5B1, RP11-288E14.2, FMO5,
EEF1A1P26, BAG4, CFAP107, OTUD6A, UBR2, GLTP, RAB21, MDM4, AXL, FAM47E, CLEC7A, THRAP3, AGXT, UGCG, FOS, ZNF518B, AC067945.3, GAPDHP2, PDE6A, PPP6R3, DCUN1D4, PRXL2C, NUDT19, HSP90AA6P, RP11-267J23.1,
RP11-778D9.4, HSPB3, KCNC2, NUDT3, RP5-1000K24.2, PTBP2, EYA3, TASL, SPCS2P4, RP11-278L15.6, MTPAP, RP11-484L7.2, LCLAT1, NR1I3, RPS16P9, HYAL4, RPL7P8, ZDHHC8BP, DMBT1L1, DDX47, ATRX, ACSM2A, FTLP2, SNRPEP2, TNFRSF9,
INO80D, CAMK2D, MIDEAS, RPL7P51, PLA2G2D, RGPD5, TAPBP, RP11-85G20.2, SLC39A11, RP11-114H7.1, ITCH, EEF1GP1, TMEM209, PRELID3B, PSME2P2, RP11-64K7.1, PRSS40A, MKRN9P, NBPF17P, RBBP5, EYS, TRAPPC2, PCDHGA8, TCF23, RNF217,
STRC, IQCF3, TRAPPC3L, NDUFV2P1, PPP2R5C, RP11-466F5.6, CPLANE1, SDR42E1, WBP2NL, FTLP14, CEACAM22P, RP11-307A17.2, TRPV3, ZNF252P, BNC2, MDM2, RPL3P8, AC006386.1, AC012005.1, RPL7P12, WHAMMP3, PRRG4, SRPRB, TBC1D32, ARB2A,
GP2, EEF1A1P34, FAM171B, PHACTR2, HTRA4, NOS2P3, SLC30A2, RPL21P127, REEP3, PDS5B, CAGE1, G6PC1, CTD-2301A4.3, SEPTIN7, GAPDHP74, RP11-439L8.2, FKBP1C, SLC22A11, SLC25A5P1, LILRA2, GIPR, IYD, FBXL20, ARRDC3, RPL7P33,
ZNF557, NYAP2, Z97634.3, TTC39C, PDXDC2P, TCAM1P, LILRA6, SRGAP2C, FTLP5, AC079834.1, CFAP69, MYLK3, GLRXP3, SLC14A2, PAN3, SLC41A2, NLRP12, RP11-234B24.6, NOS1, LILRB5, ZNF486, MORF4L1, CDC20B, CCDC158, SEC14L4,
HLA-DQB1, ATP6V0D2, PINLYP, SBNO1, CTD-2158P22.1, RP11-74M13.4, BROX, CYP2B7P, HELZ, ANKLE1, ALDH6A1, CTD-2547L16.3, RPS3AP47, RP11-407P2.1, RPL23AP74, RP11-536C10.3, SLC25A51, YWHAQP5, FOXN2, MIMS1, ZNF662, CTD-2542C24.2, KLHL28, OR4A14P, ETNK1,
HPSE, AC156455.2, CNOT9, RP11-26H16.1, TMEM41B, COPS4, RRN3P1, INSL6, TMEM263, CFAP221, RC3H1, MAP1B, ATP1A4, RSPH10B2, RPSAP57, RPL21P11, TASOR, LDHAL6CP, RP11-229M1.2, CELA2A, SLC47A2, BOLL, RO60, MZB1, DNAAF1,
GDAP2, FRRS1L, PXK, RP11-169K16.8, KCNA7, LCOR, RPL5P8, RICTOR, CYP46A1, NACA3P, SLC16A7, AP002962.1, SCN11A, SMAD2, SNX24, PTCHD1, CYP20A1, ATP1B4, PPP3CA, SAMD8, RPL36AP15, RSPH10B, EIF4EP2, RP11-247I13.3, URGCP-MRPS24

Transcription factor: ZFX (zinc finger protein X-linked)
